# surface intraepithelial CD8+ alpha beta positive alpha/beta lymphocyte, large intestine

Organism: Homo sapiens
Source: Human Reference Atlas ASCT+B tables
Organ: large intestine
References: PMID:7495755; https://doi.org/10.1093/intimm/7.9.1473

Gene markers (6):
CD7, CD8A, CD3-TCR, CD5, CD2, CD3

Protein markers (6):
CD2, CD3, CD5, CD7, CD8A, TCR alpha/beta

Located in: lymphocyte
